secretory dimeric IgA immunoglobulin complex
Canis lupus familiaris, Gene Ontology annotations

A dimeric form of secretory IgA immunoglobulin complex.

Identifier: GO:0071752
Synonyms: secretory dimeric IgA antibody
Parent terms: is a dimeric IgA immunoglobulin complex; is a secretory IgA immunoglobulin complex
Aspect: cellular component
Evidence codes: IEA electronic annotation

Genes annotated directly (1):
- JCHAIN (joining chain of multimeric IgA and IgM): part of, IEA
